GOBP_MOTOR_NEURON_APOPTOTIC_PROCESS
Mus musculus, MSigDB 2026.2.Mm, GO biological process

motor neuron apoptotic process

Exact source: GO:0097049

Members (17):
Mir124a-1, Kcnb1, Slc1a1, Vps54, Map2k7, Zpr1, Map2k4, Crlf1, Bag1, Fadd, Fas, Map3k12, Atf2, Clcf1, Adarb1, Spg11, Nr3c1
